Organism: Arabidopsis thaliana
Source: Gene Ontology annotations
Aspect: molecular function
Evidence codes: IBA biological aspect of ancestor; IEA electronic annotation; IMP mutant phenotype

Genes annotated directly (1):
- F2KP (fructose-2,6-bisphosphatase): enables, IMP PMID:10899575; IEA; IBA

GO term: fructose-2,6-bisphosphate 2-phosphatase activity
Catalysis of the reaction: D-fructose 2,6-bisphosphate + H2O = D-fructose-6-phosphate + phosphate.
Identifier: GO:0004331
Parent terms: is a sugar-phosphatase activity
